Organism: Homo sapiens
Source: DISEASES (Jensen lab), knowledge channel; confidence from 1 to 5

Genes annotated directly: confidence 5, MedlinePlus (20):
- ZBTB16 (zinc finger and BTB domain containing 16)
- MYH11 (myosin heavy chain 11)
- NUMA1 (nuclear mitotic apparatus protein 1)
- RARA (retinoic acid receptor alpha)
- ABCA3 (ATP binding cassette subfamily A member 3)
- AANAT (aralkylamine N-acetyltransferase)
- NRAS (NRAS proto-oncogene, GTPase)
- RUNX1 (RUNX family transcription factor 1)
- CBFB (core-binding factor subunit beta)
- ABL1 (ABL proto-oncogene 1, non-receptor tyrosine kinase)
- KRAS (KRas proto-oncogene, GTPase)
- BCR (BCR activator of RhoGEF and GTPase)
- ABCB7 (ATP binding cassette subfamily B member 7)
- FLT3 (fms related receptor tyrosine kinase 3)
- AARS1 (alanyl-tRNA synthetase 1)
- RUNX1T1 (RUNX1 partner transcriptional co-repressor 1)
- PML (PML nuclear body scaffold)
- STAT5B (signal transducer and activator of transcription 5B)
- NPM1 (nucleophosmin 1)
- KIT (KIT proto-oncogene, receptor tyrosine kinase)

Term: myeloid leukemia
A leukemia that is located in myeloid tissue.
Identifier: DOID:8692
Synonyms: Granulocytic Leukemia; granulocytic leukemias; leukaemia myelogenous; Myelocytic Leukemia; Myelocytic Leukemias; Myelogenous Leukemia
Parent terms: is a leukemia
Child terms with annotated genes: chronic myeloid leukemia (3); acute myeloid leukemia (17)
